# PAM complex, Tim23 associated import motor

Organism: Saccharomyces cerevisiae S288C
Source: Gene Ontology annotations
Aspect: cellular component
Evidence codes: IBA biological aspect of ancestor; IDA direct assay; IEA electronic annotation; IPI physical interaction

Protein complex located on the matrix side of the mitochondrial inner membrane and associated with the TIM23 mitochondrial import inner membrane translocase complex (GO:0005744); ATPase motor activity to drive import of proteins into the mitochondrial matrix.

Genes annotated directly (7):
- MDJ2 (Mdj2p): part of, IPI with PAM16 PMID:16027163; IPI with TIM17 PMID:16027163; IBA; IEA
- MGE1 (mitochondrial nucleotide exchange factor MGE1): part of, IDA PMID:14517234; IDA PMID:14638855; IBA
- PAM16 (import motor complex subunit PAM16): part of, IDA PMID:14981506; IDA PMID:14981507; IBA
- PAM17 (Pam17p): part of, IDA PMID:16107694; IEA; IBA
- PAM18 (Pam18p): part of, IDA PMID:14638855; IBA; IEA
- SSC1 (Hsp70 family ATPase SSC1): part of, IDA PMID:14517234; IDA PMID:14638855
- TIM44 (protein translocase subunit TIM44): part of, IDA PMID:14517234; IDA PMID:14638855; IBA

Identifier: GO:0001405
Synonyms: mitochondrial import motor; PAM complex; pre-sequence translocase-associated import motor; presequence translocase-associated import motor
Parent terms: is a inner mitochondrial membrane protein complex; part of TIM23 mitochondrial import inner membrane translocase complex; part of mitochondrial matrix
